Organism: Arabidopsis thaliana
Source: Gene Ontology annotations
Aspect: biological process
Evidence codes: IDA direct assay

Genes annotated directly (1):
- HAP2 (hapless 2): involved in, IDA PMID:28137780

Further genes annotated to more specific terms (10):
EXP3, EXPA1, EXPA10, EXPA15, EXPA16, EXPA20, EXPA4, EXPA6, EXPA8, EXPB3

GO term: cell-cell fusion
A cellular process in which two or more cells combine together, their plasma membrane fusing, producing a single cell. In some cases, nuclei fuse, producing a polyploid cell, while in other cases, nuclei remain separate, producing a syncytium.
Identifier: GO:0140253
Synonyms: cell cell fusion; plasma membrane fusion
Parent terms: is a cellular process
Child terms with annotated genes: syncytium formation by cell-cell fusion (10)
